DisGeNET Gene-Phenotype Associations
Organism: Homo sapiens
Source: Harmonizome
Gene-phenotype associations sourced from curated repositories, GWAS catalogues, animal models and the scientific literature

Hypodynamia: APOD, GCH1, OPRL1
Scleritis: GYPA, IL1A, IL1B
Falls: COL6A2, IRF2BPL, MIPEP
Polymyoclonus: KCNA2, MECP2
Racing Thoughts: DOCK9
Metopic Ridge: KMT2E
Underfolded Helix: HNRNPK, SRCAP
  Underdevelopment of the helix that either affects the entire helix, or is localized. (Human Phenotype Ontology, HP_0008577)
Subdural Effusion: CSF2, LAMC2
Birthmark: GNAQ
Diminished Sweating: BRAF, CLPB, EDA, WARS2, WNT10A
Sluggishness: CSF3, SIRT6
Irregular Dentition: COL17A1, DCHS1, FAT4, NFIX, RIN2, TMEM231
Underweight: RSPH4A
Lightheadedness: LRRK2
Neuroparalysis: SNAP25
Bowed Humerus: FGFR3, FLNB, RSPO2
  A bending or abnormal curvature of the humerus. (Human Phenotype Ontology, HP_0003865)
Blanching: LTB, PHACTR1, RTN1, RTN4, SPECC1, ZFYVE9
Fetal Mummification: GRHL3, LPAR1, NFE2L2, OXT, PDGFRA, RDH10
Thinness: AGRP
Rhonchopathy: TFF3
Asphyxia: HIF1A, IFT80, SOX4
Prominent Eyelashes: KDM6A, KMT2D
Locked-In Syndrome: KLHL40, PLAT, PMP22, TBCD
Fmri: DOK5
Frog-Leg Posture: RYR1
Microbrachycephaly: EXOSC9
Immunoglobuin Deficiency: CLEC16A, HLA-DQA1, HLA-DQA2, IFIH1, AFG2A
Systremma: BEST1, DMD
Incoherent Thinking: CD44
Melalgia: CCL2, GC
